# Apoptotic cleavage of cellular proteins

Organism: Homo sapiens
Source: Harmonizome dataset Reactome Pathways 2024
Set type: pathway
Association: protein-pathway associations from curated pathways
Measurement: association by literature curation

Genes (38):
- ADD1 (adducin 1)
- GAS2 (growth arrest specific 2)
- LMNB1 (lamin B1)
- TJP1 (tight junction protein 1)
- PTK2 (protein tyrosine kinase 2)
- ACIN1 (apoptotic chromatin condensation inducer 1)
- CDH1 (cadherin 1)
- PRKCQ (protein kinase C theta)
- CASP8 (caspase 8)
- DSG2 (desmoglein 2)
- CASP7 (caspase 7)
- BCAP31 (B cell receptor associated protein 31)
- VIM (vimentin)
- DSG3 (desmoglein 3)
- PRKCD (protein kinase C delta)
- BIRC2 (baculoviral IAP repeat containing 2)
- STK24 (serine/threonine kinase 24)
- GSN (gelsolin)
- CASP6 (caspase 6)
- DBNL (drebrin like)
- PLEC (plectin)
- BMX (BMX non-receptor tyrosine kinase)
- FNTA (farnesyltransferase, CAAX box, subunit alpha)
- TJP2 (tight junction protein 2)
- STK26 (serine/threonine kinase 26)
- SATB1 (SATB homeobox 1)
- CASP3 (caspase 3)
- ROCK1 (Rho associated coiled-coil containing protein kinase 1)
- SPTAN1 (spectrin alpha, non-erythrocytic 1)
- APC (APC regulator of Wnt signaling pathway)
- OCLN (occludin)
- MAPT (microtubule associated protein tau)
- DSP (desmoplakin)
- DSG1 (desmoglein 1)
- CTNNB1 (catenin beta 1)
- CLSPN (claspin)
- LMNA (lamin A/C)
- PKP1 (plakophilin 1)

Link: https://reactome.org/PathwayBrowser/#/R-HSA-111465
